# nickel cation binding

Organism: Bos taurus
Source: Gene Ontology annotations
Aspect: molecular function
Evidence codes: IEA electronic annotation; ISS sequence or structural similarity

Binding to a nickel (Ni) cation.

Genes annotated directly (3):
- ADI1 (acireductone dioxygenase 1): enables, IEA
- CDO1 (cysteine dioxygenase type 1): enables, ISS; IEA
- NDRG1 (N-myc downstream regulated 1): enables, IEA

Identifier: GO:0016151
Synonyms: Ni binding; nickel binding
Parent terms: is a transition metal ion binding
